# IRF4 (interferon regulatory factor 4)

Organism: Homo sapiens
Source: TransmiR v3, literature

Activated microRNAs (2):
- hsa-mir-155: feedback loop; PMID 21680528
- hsa-mir-636: Bone Marrow Mesenchymal Stem Cells, ChIP, Luciferase reporter assay; PMID 35397366
